Gene set: Progressive myoclonic epilepsy
Species: Homo sapiens
Database: Enrichr library Rare Diseases AutoRIF Gene Lists
Set type: genes associated with a disease
Resource: https://amp.pharm.mssm.edu/geneshot/

Genes (100):
- NHLRC1 (NHL repeat containing E3 ubiquitin protein ligase 1)
- KCNQ2 (potassium voltage-gated channel subfamily Q member 2)
- C2 (complement C2)
- TTPA (alpha tocopherol transfer protein)
- NNAT (neuronatin)
- PPP1R3C (protein phosphatase 1 regulatory subunit 3C)
- AFG3L2 (AFG3 like matrix AAA peptidase subunit 2)
- SGK1 (serum/glucocorticoid regulated kinase 1)
- CBLIF (cobalamin binding intrinsic factor)
- KCTD7 (potassium channel tetramerization domain containing 7)
- SUMO1 (small ubiquitin like modifier 1)
- BCR (BCR activator of RhoGEF and GTPase)
- CHRNA4 (cholinergic receptor nicotinic alpha 4 subunit)
- PTGS2 (prostaglandin-endoperoxide synthase 2)
- GAN (gigaxonin)
- MT-ND6 (mitochondrially encoded NADH dehydrogenase 6)
- KY (kyphoscoliosis peptidase)
- MPV17 (mitochondrial inner membrane protein MPV17)
- MAK (male germ cell associated kinase)
- SACS (sacsin molecular chaperone)
- POLE (DNA polymerase epsilon, catalytic subunit)
- GOSR2 (golgi SNAP receptor complex member 2)
- MARCO (macrophage receptor with collagenous structure)
- NUCLEOLIN (nucleolin multifunctional protein)
- PRKN (parkin RBR E3 ubiquitin protein ligase)
- RHO (rhodopsin)
- CLN5 (CLN5 lysosomal BMP synthase)
- ATN1 (atrophin 1)
- DSP (desmoplakin)
- POMC (proopiomelanocortin)
- CA2 (carbonic anhydrase 2)
- HSPB1 (heat shock protein family B (small) member 1)
- CBS (cystathionine beta-synthase)
- CLN3 (CLN3 lysosomal/endosomal transmembrane protein, battenin)
- CLN6 (CLN6 transmembrane ER protein)
- C6 (complement C6)
- UCN (urocortin)
- ATXN1 (ataxin 1)
- NFU1 (NFU1 iron-sulfur cluster scaffold)
- STS (steroid sulfatase)
- COIL (coilin)
- SCN1A (sodium voltage-gated channel alpha subunit 1)
- STUB1 (STIP1 homology and U-box containing protein 1)
- C9orf72 (C9orf72-SMCR8 complex subunit)
- NAV1 (neuron navigator 1)
- SLC2A1 (solute carrier family 2 member 1)
- EFHC1 (EF-hand domain containing 1)
- EPG5 (ectopic P-granules 5 autophagy tethering factor)
- C3 (complement C3)
- CA1 (carbonic anhydrase 1)
- CST6 (cystatin E/M)
- ERG (ETS transcription factor ERG)
- ATXN7 (ataxin 7)
- CASP3 (caspase 3)
- MECP2 (methyl-CpG binding protein 2)
- POLG (DNA polymerase gamma, catalytic subunit)
- EPM2AIP1 (EPM2A interacting protein 1)
- EPM2A (EPM2A glucan phosphatase, laforin)
- CERS1 (ceramide synthase 1)
- CSTB (cystatin B)
- TBC1D24 (TBC1 domain family member 24)
- NRF1 (nuclear respiratory factor 1)
- CD68 (CD68 molecule)
- GFAP (glial fibrillary acidic protein)
- ARX (aristaless related homeobox)
- MTOR (mechanistic target of rapamycin kinase)
- NEU1 (neuraminidase 1)
- ASAH1 (N-acylsphingosine amidohydrolase 1)
- ATP7A (ATPase copper transporting alpha)
- MAL (mal, T cell differentiation protein (MAL blood group))
- EIF2B5 (eukaryotic translation initiation factor 2B subunit epsilon)
- BAD (BCL2 associated agonist of cell death)
- TG (thyroglobulin)
- HTT (huntingtin)
- REN (renin)
- SRI (sorcin)
- APP (amyloid beta precursor protein)
- GAA (alpha glucosidase)
- PRICKLE1 (prickle planar cell polarity protein 1)
- KCNC1 (potassium voltage-gated channel subfamily C member 1)
- MT-ATP6 (mitochondrially encoded ATP synthase 6)
- SV2A (synaptic vesicle glycoprotein 2A)
- CLN8 (CLN8 transmembrane ER and ERGIC protein)
- ATXN3 (ataxin 3)
- CTSB (cathepsin B)
- ATG12 (autophagy related 12)
- PML (PML nuclear body scaffold)
- CRH (corticotropin releasing hormone)
- SERPINI1 (serpin family I member 1)
- SCARB2 (scavenger receptor class B member 2)
- MFN2 (mitofusin 2)
- PRNP (prion protein (Kanno blood group))
- TFAM (transcription factor A, mitochondrial)
- GPI (glucose-6-phosphate isomerase)
- GAL (galanin and GMAP prepropeptide)
- GAMT (guanidinoacetate N-methyltransferase)
- PFKL (phosphofructokinase, liver type)
- TRMU (tRNA mitochondrial 2-thiouridylase)
- FOS (Fos proto-oncogene, AP-1 transcription factor subunit)
- CACNA1A (calcium voltage-gated channel subunit alpha1 A)
